Organism: Homo sapiens
Source: Gene Ontology annotations
Aspect: biological process
Evidence codes: IEA electronic annotation

Genes annotated directly (1):
- TNFAIP3 (TNF alpha induced protein 3): involved in, IEA

GO term: negative regulation of toll-like receptor 5 signaling pathway
Any process that stops, prevents, or reduces the frequency, rate, or extent of toll-like receptor 5 signaling pathway.
Identifier: GO:0034148
Synonyms: negative regulation of TLR5 signaling pathway; negative regulation of toll-like receptor 5 signalling pathway
Parent terms: is a negative regulation of immune system process; is a negative regulation of signal transduction; is a regulation of toll-like receptor 5 signaling pathway
Regulates: negatively regulates toll-like receptor 5 signaling pathway
